PMC9514991-41379 2022 1090 MOESM1 ESM.docx-0-ABL2 ABL2
Homo sapiens, Enrichr library Rummagene kinases

Study: PMC9514991
Set type: gene sets mined from supplementary tables of open-access papers
Resource: https://rummagene.com/

Genes (43):
GPC3, MAP3K2, FLCN, PTK2B, SPRED1, RRAS2, INPP4B, RHEB, CDK8, USP7, ATM, NUTM1, KDM6A, MTOR, PRDM1, RAD51C, CCND3, TENT5C, IDH2, BRD4, CSF1R, MET, TFE3, FGF14, HIF1A,
PDCD1LG2, ERG, SMC3, STAT6, FYN, NCKAP5, SHH, NOTCH1, PLAG1, LEF1, DDR2, EPHA2, CHEK1, ARAF, BCL2A1, DUSP6, ZFHX3, TRAF7
